Organism: Dictyostelium discoideum
Source: Gene Ontology annotations
Aspect: biological process
Evidence codes: IBA biological aspect of ancestor; IEA electronic annotation

Genes annotated directly (6):
- DDB_G0279697 (hypothetical protein): involved in, IEA
- bcs1lB (mitochondrial ATPase): involved in, IBA; IEA
- bcs1lA (mitochondrial ATPase): involved in, IBA; IEA
- DDB_G0286765 (AAA ATPase domain-containing protein): involved in, IBA
- DDB_G0269302 (hypothetical protein): involved in, IBA
- lyrm7 (LYR motif-containing protein 7): involved in, IEA; IBA

GO term: mitochondrial respiratory chain complex III assembly
The aggregation, arrangement and bonding together of a set of components to form the cytochrome bc(1) complex (also known as ubiquinol-cytochrome c reductase), in the mitochondrial inner membrane.
Identifier: GO:0034551
Synonyms: mitochondrial cytochrome bc(1) complex assembly
Parent terms: is a respiratory chain complex III assembly; is a mitochondrial respiratory chain complex assembly
